Gene set: hhip
Organism: Homo sapiens
Source: Harmonizome dataset GeneRIF Biological Term Annotations
Set type: biological term
Association: gene-biological term associations from literature-supported statements describing functions of genes
Measurement: association by literature curation
hedgehog interacting protein. This gene encodes a member of the hedgehog-interacting protein (HHIP) family. The hedgehog (HH) proteins are evolutionarily conserved protein, which are important morphogens for a wide range of developmental processes, including anteroposterior patterns of limbs and regulation of left-right asymmetry in embryonic development. Multiple cell-surface receptors are responsible for transducing and/or regulating HH signals. The HHIP encoded by this gene is a highly conserved, vertebrate-specific inhibitor of HH signaling. It interacts with all three HH family members, SHH, IHH and DHH. Two single nucleotide polymorphisms (SNPs) near this gene are significantly associated with risk of chronic obstructive pulmonary disease (COPD). A single nucleotide polymorphism in this gene is also strongly associated with human height.[provided by RefSeq, Feb 2011] (NCBI Entrez Gene Database, 64399)

Genes (9):
- HDAC4 (histone deacetylase 4)
- CHRNA5 (cholinergic receptor nicotinic alpha 5 subunit)
- CHRNA3 (cholinergic receptor nicotinic alpha 3 subunit)
- SHH (sonic hedgehog signaling molecule)
- NCR3 (natural cytotoxicity triggering receptor 3)
- HHIP (hedgehog interacting protein)
- PTCH1 (patched 1)
- GYPA (glycophorin A (MNS blood group))
- RARB (retinoic acid receptor beta)
